Organism: Caenorhabditis elegans
Source: Alliance of Genome Resources disease annotations
Evidence codes: IEA electronic annotation

Associated genes (19):
- C27A7.3 (Ectonucleotide pyrophosphatase/phosphodiesterase C27A7.1;Ectonucleotide pyrophosphatase/phosphodiesterase C27A7.3): marker via orthology, IEA based on ENPP2 (Hsa)
- calu-1 (EF-hand domain-containing protein;Reticulocalbin-3): marker via orthology, IEA based on CALU (Hsa)
- cor-1 (Coronin-like protein cor-1): marker via orthology, IEA based on CORO1C (Hsa)
- ctl-1 (Catalase-2): marker via orthology, IEA based on CAT (Hsa)
- ctl-2 (Peroxisomal catalase 1): marker via orthology, IEA based on CAT (Hsa)
- ctl-3 (Catalase): marker via orthology, IEA based on CAT (Hsa)
- enpp-1 (Ectonucleotide pyrophosphatase/phosphodiesterase C27A7.1;NUC domain-containing protein): marker via orthology, IEA based on ENPP2 (Hsa)
- pvf-1 (Platelet-derived growth factor (PDGF) family profile domain-containing protein): marker via orthology, IEA based on PDGFB (Hsa)
- rsp-1 (putative splicing factor, arginine/serine-rich 1): implicated via orthology, IEA based on SRSF6 (Hsa)
- rsp-2 (putative splicing factor, arginine/serine-rich 2): implicated via orthology, IEA based on SRSF6 (Hsa)
- sex-1 (Steroid hormone receptor family member cnr14): implicated via orthology, IEA based on PPARG (Hsa)
- slt-1 (Slit homolog 1 protein): marker via orthology, IEA based on SLIT2 (Hsa)
- srp-2 (Serpin domain-containing protein): implicated via orthology, IEA based on SERPINE1 (Hsa) | marker via orthology, IEA based on SERPINE1 (Hsa)
- srp-8 (Serpin domain-containing protein): implicated via orthology, IEA based on SERPINE1 (Hsa) | marker via orthology, IEA based on SERPINE1 (Hsa)
- tin-44 (putative mitochondrial import inner membrane translocase subunit tin-44): marker via orthology, IEA based on TIMM44 (Hsa)
- ver-1 (Protein ver-1): marker via orthology, IEA based on FLT1 (Hsa)
- ver-3 (Tyrosine-protein kinase receptor ver-3): marker via orthology, IEA based on FLT1 (Hsa)
- ver-4 (Tyrosine-protein kinase receptor ver-4): marker via orthology, IEA based on FLT1 (Hsa)
- ZK484.7 (Protein-tyrosine phosphatase): marker via orthology, IEA based on PTPN1 (Hsa)

Disease: proliferative diabetic retinopathy
This advanced, severe stage of diabetic retinopathy mainly occurs when many of the blood vessels in the retina close, preventing sufficient blood flow. In an attempt to supply blood to the area where the original vessels closed, the retina responds by growing new blood vessels, which is called neovascularization.
Identifier: DOID:13207
Synonyms: High risk PDR; High risk proliferative diabetic retinopathy; High risk proliferative retinopathy; PDR
Parent terms: is a diabetic retinopathy
